Central neurocytoma
Homo sapiens, Enrichr library Rare Diseases GeneRIF ARCHS4 Predictions

Set type: genes associated with a disease
Resource: https://www.ncbi.nlm.nih.gov/gene/about-generif

Genes (200):
SPTBN1, HTRA1, TNS3, WASF3, GPRC5B, SPIN1, LIPE, AHCYL1, VASH1, ARL8A, CYFIP1, CIDEC, ADIPOQ, OLIG1, PTPRS, VAT1, CLIP3, LSS, B4GALNT4, MVB12B, TMOD2, LRP4, ZCCHC24, WSCD1, GNAO1,
LRP1, ZMIZ1, TNPO2, GNB1, CELF3, SOX8, KIF21A, NCAM1, KIF1B, SELENON, GLUD1, TIMP2, RP3-403A15.5, B3GAT1, AOC3, PCDHGB7, SCRN1, C1QL1, GTF2IP4, CNTN1, BAALC, DCLK2, SDC2, ARHGAP21, GRIK3,
PFN2, ABR, PRXL2A, KIF3C, TRIM9, ANK2, TUB, NRCAM, RAB3C, KIF1A, NEO1, AQP4, LRIG1, CTIF, CLIP2, ADGRB2, PCDHGC3, GRIA2, GFAP, KCNJ10, RASSF4, GPAM, UNC13A, APP, SYT11,
SERINC1, ZC3H7B, PRRC2B, PLXNB3, HIPK2, MAGED4B, RTL6, KIDINS220, LRRC8A, SREBF2, SEZ6L2, TTYH3, SCAMP5, GPM6B, HS6ST1, GPD1, PDZD4, ARHGEF10L, C14orf132, AP2B1, FAM168B, NDFIP1, MEGF8, TAFA5, DTNA,
YWHAG, BACE1, EPB41L3, RUSC2, PNMA2, DYNC1LI2, AGPAT4, MTSS2, PODXL2, ARNT2, CACNG7, NRXN1, CD81, LPL, SORT1, PAFAH1B1, RUFY3, ACLY, ADCYAP1R1, QKI, CTNND2, PHYHIPL, TMEM178B, SPTAN1, EPB41L1,
CDC42BPB, ABAT, ASPNAT, NLGN3, CORO2B, NSG2, FAM131B, PLD3, BCAN, NLGN2, FSCN1, TNR, PC, SLC22A17, CRMP1, MARCKSL1, APOE, NRXN2, CADM2, ATP9A, AGAP1, APLP1, PMP2, CAMSAP2, FADS2,
GABBR1, SCARB2, SCD, FMNL2, MRAS, ACAP3, FXYD6, NCAN, SCD5, ETV1, CSRNP3, RAP2A, CSPG5, MAP4K4, DIP2C, LAMP1, MAPT, PTMS, CLVS2, ATN1, MYO5A, DCLK1, COL20A1, CADM3, DDR1,
SH3PXD2B, GALNT13, ATP1B2, GDI1, TCF12, FAM168A, GNA12, SEPTIN3, SEZ6L, DPYSL3, LSAMP, NCS1, BOK, SPAG9, OLFM2, THRA, SNAP91, KCNQ2, SLC1A2, MAP4, CADM4, MAPK8IP1, ATRN, ZDHHC22, CKB
